Cell type: Photoreceptor cell, Retina
Species: Mus musculus
Database: CellMarker 2.0
Cell Ontology: CL:0000210
Papers: Foxn4 is a temporal identity factor conferring mid/late-early retinal competence and involved in retinal synaptogenesis. Proceedings of the National Academy of Sciences of the United States of America 2020 (PMID 32071204) | Nanoprotection Against Retinal Pigment Epithelium Degeneration via Ferroptosis Inhibition. Small methods 2021 (PMID 34928015)
Tissue: Retina
Condition: normal

Marker genes (13):
- Abca4 (ATP-binding cassette, sub-family A member 4): experiment (PMID 32071204)
- Crx (cone-rod homeobox): experiment (PMID 32071204)
- Gnat1 (G protein subunit alpha transducin 1): experiment (PMID 32071204)
- Gnat2 (G protein subunit alpha transducin 2): experiment (PMID 32071204)
- Gnb3 (guanine nucleotide binding protein (G protein), beta 3): experiment (PMID 32071204)
- Nr2e3 (nuclear receptor subfamily 2, group E, member 3): experiment (PMID 32071204)
- Nrl (neural retina leucine zipper gene): experiment (PMID 32071204)
- Onecut1 (one cut domain, family member 1): experiment (PMID 32071204)
- Otx2 (orthodenticle homeobox 2): experiment (PMID 32071204)
- Pdc (phosducin): experiment (PMID 32071204)
- Prdm1 (PR domain containing 1, with ZNF domain): experiment (PMID 32071204)
- Recoverin: experiment (PMID 34928015)
- Rom1 (rod outer segment membrane protein 1): experiment (PMID 32071204)
